Organism: Danio rerio
Source: Gene Ontology annotations
Aspect: molecular function
Evidence codes: IBA biological aspect of ancestor; IEA electronic annotation; ISS sequence or structural similarity

Genes annotated directly (1):
- hoga1: enables, IEA; ISS; IBA

GO term: (R,S)-4-hydroxy-2-oxoglutarate aldolase activity
Catalysis of the reaction: 4-hydroxy-2-oxoglutarate = pyruvate + glyoxylate. Can act on both the (4R) and the (4S) enantiomers of 4-hydroxy-2-oxoglutarate.
Identifier: GO:0008700
Synonyms: 2-keto-4-hydroxyglutarate aldolase activity
Parent terms: is a oxo-acid-lyase activity
